Intermediate filaments Type IV
Homo sapiens, HGNC gene groups

Identifier: HGNC group 611
Parent terms: subgroup of Intermediate filaments

Members (6):
- INA (internexin neuronal intermediate filament protein alpha)
- NEFH (neurofilament heavy chain)
- NEFL (neurofilament light chain)
- NEFM (neurofilament medium chain)
- NES (nestin)
- SYNM (synemin)
